# abnormal protein localization to kinetochore during mitotic M phase

Organism: Schizosaccharomyces pombe
Source: PomBase single-locus phenotype annotations

A cell phenotype observed in the vegetative growth phase of the life cycle in which the localization of a protein to the kinetochore of a chromosome is abnormal during mitotic M-phase.

Genes whose perturbation gives this phenotype (6):
- bir1 (survivin Bir1): bir1-46 (amino_acid_mutation, Not assayed or wild type, cell growth assay) PMID:16199877; bir1+ (wild_type, Knockdown, microscopy) PMID:11861551
- bub1 (protein kinase Bub1): bub1delta (deletion, microscopy) PMID:11909965; bub1delta (deletion, microscopy) PMID:15509783
- bub3 (mitotic spindle checkpoint WD repeat protein Bub3): bub3delta (deletion, microscopy) PMID:11909965; bub3delta (deletion, microscopy) PMID:15509783
- mad1 (mitotic spindle checkpoint protein Mad1): mad1-KAKA (amino_acid_mutation, Not assayed or wild type, microscopy) PMID:26258632
- mph1 (dual-specificity protein kinase Mph1): mph1delta (deletion, microscopy) PMID:11909965; cnp3C-mph1 (fusion_or_chimera, Overexpression, microscopy) PMID:22660415
- psf2 (GINS complex subunit Psf2): psf2delta (deletion, cell growth assay) PMID:16199877

Further genes annotated to more specific terms (14):
alp14, ark1, cdc13, cnp3, ctf1, dis1, mad2, mad3, mis19, mis4, ndc80, nuf2, sld5, spc7

Identifier: FYPO:0008164
Parent terms: is a abnormal protein localization to kinetochore during vegetative growth
Child terms with annotated genes: decreased protein localization to kinetochore during mitotic M phase (16); increased protein localization to kinetochore during mitotic M phase (3); abolished protein localization to kinetochore during mitotic spindle assembly checkpoint signaling (5); abnormal protein localization to kinetochore during mitotic anaphase (1)
